# laminin-523 trimer

Organism: Macaca mulatta
Source: Gene Ontology annotations
Aspect: cellular component
Evidence codes: IEA electronic annotation

A laminin complex composed of alpha5, beta2 and gamma3 polypeptide chains.

Genes annotated directly (1):
- LAMC3 (laminin subunit gamma 3): part of, IEA

Identifier: GO:1990340
Synonyms: laminin-15 complex; laminin-523
Parent terms: is a laminin trimer
